Organism: Homo sapiens
Source: Enrichr library UK Biobank GWAS v1
Set type: genes mapped to variants associated with a trait
Resource: https://www.ukbiobank.ac.uk/tag/gwas/

Genes (24):
- L3MBTL4 (L3MBTL histone methyl-lysine binding protein 4)
- CWF19L2 (CWF19 like cell cycle control factor 2)
- TSNARE1 (t-SNARE domain containing 1)
- GPX6 (glutathione peroxidase 6)
- RBPMS2 (RNA binding protein, mRNA processing factor 2)
- TRIM26 (tripartite motif containing 26)
- EXOC4 (exocyst complex component 4)
- APOE (apolipoprotein E)
- HLA-B (major histocompatibility complex, class I, B)
- POM121L2 (POM121 transmembrane nucleoporin like 2)
- MAIP1 (matrix AAA peptidase interacting protein 1)
- CTNNB1 (catenin beta 1)
- OR2H2 (olfactory receptor family 2 subfamily H member 2)
- TAFA5 (TAFA chemokine like family member 5)
- EFNA5 (ephrin A5)
- TSBP1 (testis expressed basic protein 1)
- NFIX (nuclear factor I X)
- PLCL1 (phospholipase C like 1 (inactive))
- OR2W1 (olfactory receptor family 2 subfamily W member 1)
- H4C11 (H4 clustered histone 11)
- BAK1 (BCL2 antagonist/killer 1)
- IER3 (immediate early response 3)
- PAX5 (paired box 5)
- ZNF322 (zinc finger protein 322)

Gene set: Number of days/week of moderate physical activity 10+ minutes 884
